Organism: Mus musculus
Source: SMPDB, Enrichment Map gene sets
Note: members projected from human orthologs

Genes (27):
Atp1a1 Atp1a2 Atp1a3 Atp1b1 Atp1b2 Atp1b3 Clcnkb Nr3c2 Scnn1a Scnn1b Scnn1g Slc12a1 Slc12a3 Slc12a6 Slc14a2 Slc1a1 Slc22a2 Slc22a6 Slc38a4 Slc3a1 Slc3a2 Slc6a20a Slc7a5 Slc7a6 Slc7a7
Slc7a8 Slc7a9

Pathway: Spironolactone Action Pathway
Identifier: SMP0000134
